Disease: age related macular degeneration 15
Species: Xenopus tropicalis
Database: Alliance of Genome Resources disease annotations
Description: An age related macular degeneration conferred by variation in the C9 gene on chromosome 5p13.
Identifier: DOID:0110027
Synonyms: ARMD15
Parent terms: is a age related macular degeneration
Evidence codes: IEA electronic annotation

Associated genes (1):
- c9 (complement C9): implicated via orthology, IEA based on C9 (Hsa)
